# negative regulation of delayed rectifier potassium channel activity

Organism: Sus scrofa
Source: Gene Ontology annotations
Aspect: biological process
Evidence codes: ISS sequence or structural similarity

Any process that stops, prevents or reduces the frequency, rate or extent of delayed rectifier potassium channel activity.

Genes annotated directly (1):
- KCNE1 (potassium voltage-gated channel subfamily E regulatory subunit 1): involved in, ISS

Identifier: GO:1902260
Synonyms: down regulation of delayed rectifier potassium channel activity; down-regulation of delayed rectifier potassium channel activity; downregulation of delayed rectifier potassium channel activity
Parent terms: is a regulation of delayed rectifier potassium channel activity; is a negative regulation of voltage-gated potassium channel activity
